# ZNF195 (zinc finger protein 195)

Organism: Homo sapiens
Source: ChEA3 tissue library, lung
Content: genes co-expressed with the factor in samples of this tissue

Co-expressed genes (299):
ZNF92 COA1 PHF14 NAA25 THOC1 GEN1 NDUFAF5 ZNG1B ANKRD36 ZNF138 PTRH2 ZMYM2 ALG13 FASTKD1 ZNF107 DDX55 INTS2 RP11-347C12.1 TCERG1 ZSCAN16 GCFC2 ZNG1A SPDYE16 KNTC1 ZNF84
ANKRD18A THOC2 MYEF2 TYW5 DDX10 NCBP1 RBAK TPR CCDC14 RBM4B CNOT7 PSPC1 NF1 TUT4 KATNBL1 ZDHHC13 TDG ZNF507 OCIAD2 AVL9 ZNF207 TMEM161B RP11-1264N5.1 CHORDC1 RBM12B
PSMD10P1 ESF1 CEP57 NIT2 DUXAP9 SMC6 LCORL PTBP2 TAS2R30 ZNF480 CEP95 MEX3A USP45 MIOS NGDN RIF1 SMARCAD1 BPTF CEP97 KLHL23 KLHL7 FBXO22 KNOP1 RP11-345J4.5 BMS1P1
SMG1 U2SURP WDR12 ARMCX5 INTS7 NUP160 PRMT3 BIRC6 RP11-162G10.1 XPA ICE2 COG2 TAS2R18P ZNF514 ZBED5 MTERF1 CEP290 PAXBP1 EIF3M ZNF544 SRPRB MCPH1 LSM8 CHD6 ZNF782
VMP1 CEP295 ZNF655 LTV1 PSMA3 BCLAF1 LINC02210 DDX56 NDUFB9 CHD7 RP11-619A10.1 ERVK3-1 ANAPC1 SAAL1 PLEKHG4B VPS13A TGS1 SNX13 SLX4IP PHF20L1 ATAD2B ZNF417 TAS2R15P HIBCH BZW2
KANSL1 RP11-313P13.4 ZNF678 INTS8 ANKRD49 EXOSC9 ETAA1 ZNG1F MGA RFX7 EMSY ZCCHC8 PMS1 ZNF708 CCDC112 LIG3 GPHRA MRPL3 WDR27 TRIM24 PRDX2 EEF1E1 MAPK6P3 MRPS9 TRMT5
GTF3C3 PRPF3 TAS2R63P DNAJC2 ANKRD26 NAA15 RBM26 PSMG4 ZNF254 RPS6KB1 TPM3P9 DPY30 ZNF146 TRA2B CCNT2 AADACP1 RRN3P1 TAS2R19 RALGAPA1P1 SUPT20H TBC1D31 RSL1D1 SREK1 FKBP3 CEP350
FUBP1 ACTL6A MRPL35 NDUFAF6 BDP1 UBA6 CPLANE1 SUB1 RBM8A VWDE RP11-391L3.5 DCAF13 ZNF680 SPDYE5 PMPCB PUM3 ATRX ERCC6L2 BEX2 ANKRD36B RP11-43F13.1 ZKSCAN8 AC159540.14 TIMCC TLK2
ZNF510 STAG3L5P YAE1 NKAPD1 POLR1F FAM133B PCCA SMG1P5 USP34 ZNF280C THYN1 FZD3 BMS1P22 ZDHHC8BP DIS3 TARBP1 ERCC8 MRPL27 NPIPB9 KRR1 MRPL42 RPF2 TUBB2B CEBPZ ZNF607
CSTF3 MDM4 FASTKD2 ZNF292 TEFM COA4 HIKESHI OR5BH1P MKS1 PCID2 NUP42 MTBP AC073109.2 ZNF815P OR13K1P PSMC6 MATR3 TP53RK KYNU FNTA DNAJC24 SNX18P3 LHX4 MED13 MED17
PCDHA8 DNA2 WDR75 ZC3H14 SDHAF3 LINC01347 TRMT6 ORC2 ALG6 SHPRH ZNF587 CTPS2 PTS NRDE2 COIL IQCB1 RP3-406A7.5 FASTKD3 TAS2R3 COXFA4 MAPKAPK5 TSPAN6 UBN2 ZNF614 TRIP11
SCAND3P1 DDX18P5 RAN AC024560.3 MRPS24 ATM ZNG1E FIGNL1 ZNF43 ZBED6 PSMA1 THSD7A ZNF571 XPO4 CTD-2146O16.1 EHBP1 GMDS GPATCH1 QRSL1 TAF11 MRPS18C SRP9 NAA35 ORC6
